GO0042162 telomeric dna binding
Mus musculus, miEAA, miRWalk GO mature

microRNAs (4):
mmu-miR-7b-5p, mmu-miR-297a-5p, mmu-miR-149-5p, mmu-miR-223-3p
